Regulator (lncRNA or gene): Uc003xsl.1 (IL12B antisense RNA 1)
Species: Homo sapiens
Database: LncTarD

Positively regulated targets (2):
- CXCL8 (C-X-C motif chemokine ligand 8): Triple-negative breast cancer, cell metastasis(+);cell survival(-);cancer progression(+); PMID 34965935
- NFkB: Triple-negative breast cancer, cell metastasis(+);cell survival(-);cancer progression(+); PMID 34965935

Targets, other relation (1):
- NKRF (NFKB repressing factor): Triple-negative breast cancer, transcriptional regulation, cell metastasis(+);cell survival(-); PMID 34965935
